GO term: pyrimidine nucleotide transmembrane transporter activity
Species: Homo sapiens
Database: Gene Ontology annotations
Description: Enables the transfer of a pyrimidine nucleotide, any compound consisting of a pyrimidine nucleoside esterified with (ortho)phosphate, from one side of a membrane to the other.
Identifier: GO:0015218
Parent terms: is a nucleotide transmembrane transporter activity
Aspect: molecular function
Evidence codes: IBA biological aspect of ancestor; IDA direct assay; IEA electronic annotation; TAS traceable author statement

Genes annotated directly (4):
- SLC25A33 (solute carrier family 25 member 33): enables, IDA PMID:17596519; IDA PMID:25320081; IEA; IBA
- SLC25A36 (solute carrier family 25 member 36): enables, IDA PMID:25320081; IEA; IBA
- SLC35A1 (solute carrier family 35 member A1): enables, TAS
- SLC35A4 (solute carrier family 35 member A4): enables, TAS
